Organism: Schizosaccharomyces pombe
Source: PomBase single-locus phenotype annotations

Genes whose perturbation gives this phenotype (1):
- rdi1 (Rho GDP dissociation inhibitor Rdi1): rdi1delta (deletion, microscopy) PMID:25837586

Phenotype: normal rate of protein movement within spore plasma membrane
A cellular process phenotype in which the rate, or speed, of movement of one or more proteins within the plasma membrane of a spore is normal (i.e. indistinguishable from wild type).
Identifier: FYPO:0005808
Parent terms: is a normal protein movement within plasma membrane
